Relations of Homo sapiens DDX25 in curated interaction databases, through Pathway Commons

DDX25 interacts with DDX19A (IntAct/BioGRID) [PMID 26186194, 28514442, 33961781]; DDX19B (BioGRID) [PMID 33961781]; HNF4A (BIND) [PMID 14988562]; NFKBID (IntAct/BioGRID) [PMID 32296183]; RIGI (BioGRID) [PMID 32513696]; SH3BGRL (IntAct/BioGRID) [PMID 31980649]; TFIP11 (IntAct/BioGRID) [PMID 32296183].